MINAPRINE
Homo sapiens, Probes & Drugs

Targets (18):
- ACHE (acetylcholinesterase (Yt blood group)): inhibitor; biochemical pActivity 4.07; drug target
- AMPC: biochemical pActivity 4.05
- AR (androgen receptor): biochemical pActivity 5.01
- CHRM1 (cholinergic receptor muscarinic 1): agonist; biochemical pActivity 4.77
- CNR1 (cannabinoid receptor 1): biochemical pActivity 5.02
- CYP1A2 (cytochrome P450 family 1 subfamily A member 2): biochemical pActivity 5.0
- CYP2D6 (cytochrome P450 family 2 subfamily D member 6 (gene/pseudogene)): biochemical pActivity 5.1
- CYP3A4 (cytochrome P450 family 3 subfamily A member 4): biochemical pActivity 5.0
- DRD1 (dopamine receptor D1): agonist; drug target
- DRD2 (dopamine receptor D2): agonist; drug target
- HTR2A (5-hydroxytryptamine receptor 2A): antagonist; drug target
- HTR2B (5-hydroxytryptamine receptor 2B): antagonist; biochemical pActivity 5.86; cellular pActivity 5.27
- HTR2C (5-hydroxytryptamine receptor 2C): antagonist; drug target
- IMPA1 (inositol monophosphatase 1): biochemical pActivity 8.6
- KCNH2 (potassium voltage-gated channel subfamily H member 2): biochemical pActivity 5.46
- LMNA (lamin A/C): biochemical pActivity 4.65
- MAOA (monoamine oxidase A): inhibitor
- SLC6A4 (solute carrier family 6 member 4): inhibitor
